Organism: Homo sapiens
Source: Human Phenotype Ontology gene annotations
Further genes annotated only to more specific terms: 2075

Genes with this phenotype in their diseases (46):
- AKT1 (AKT serine/threonine kinase 1): Meningioma (ORPHA:2495, occasional)
- BAP1 (BRCA1 associated deubiquitinase 1): Meningioma (ORPHA:2495, occasional)
- CDON (cell adhesion associated, oncogene regulated): Semilobar holoprosencephaly (ORPHA:220386, frequent); Midline interhemispheric variant of holoprosencephaly (ORPHA:93926, frequent); Lobar holoprosencephaly (ORPHA:93924, frequent); 1 more
- CRIPTO (cripto, EGF-CFC family member): Semilobar holoprosencephaly (ORPHA:220386, frequent); Midline interhemispheric variant of holoprosencephaly (ORPHA:93926, frequent); Lobar holoprosencephaly (ORPHA:93924, frequent); 1 more
- DISP1 (dispatched RND transporter family member 1): Semilobar holoprosencephaly (ORPHA:220386, frequent); Midline interhemispheric variant of holoprosencephaly (ORPHA:93926, frequent); Lobar holoprosencephaly (ORPHA:93924, frequent); 1 more
- DLL1 (delta like canonical Notch ligand 1): Semilobar holoprosencephaly (ORPHA:220386, frequent); Midline interhemispheric variant of holoprosencephaly (ORPHA:93926, frequent); Lobar holoprosencephaly (ORPHA:93924, frequent); 1 more
- FGF8 (fibroblast growth factor 8): Semilobar holoprosencephaly (ORPHA:220386, frequent); Midline interhemispheric variant of holoprosencephaly (ORPHA:93926, frequent); Lobar holoprosencephaly (ORPHA:93924, frequent); 1 more
- FGFR1 (fibroblast growth factor receptor 1): Semilobar holoprosencephaly (ORPHA:220386, frequent); Lobar holoprosencephaly (ORPHA:93924, frequent)
- FOXH1 (forkhead box H1): Semilobar holoprosencephaly (ORPHA:220386, frequent); Midline interhemispheric variant of holoprosencephaly (ORPHA:93926, frequent); Lobar holoprosencephaly (ORPHA:93924, frequent); 1 more
- GAS1 (growth arrest specific 1): Semilobar holoprosencephaly (ORPHA:220386, frequent); Midline interhemispheric variant of holoprosencephaly (ORPHA:93926, frequent); Lobar holoprosencephaly (ORPHA:93924, frequent); 1 more
- GLI2 (GLI family zinc finger 2): Semilobar holoprosencephaly (ORPHA:220386, frequent); Midline interhemispheric variant of holoprosencephaly (ORPHA:93926, frequent); Lobar holoprosencephaly (ORPHA:93924, frequent); 1 more
- MT-CO1 (mitochondrially encoded cytochrome c oxidase I): MELAS (ORPHA:550, occasional)
- MT-CO2 (mitochondrially encoded cytochrome c oxidase II): MELAS (ORPHA:550, occasional)
- MT-CO3 (mitochondrially encoded cytochrome c oxidase III): MELAS (ORPHA:550, occasional)
- MT-ND1 (mitochondrially encoded NADH dehydrogenase 1): MELAS (ORPHA:550, occasional)
- MT-ND4 (mitochondrially encoded NADH dehydrogenase 4): MELAS (ORPHA:550, occasional)
- MT-ND5 (mitochondrially encoded NADH dehydrogenase 5): MELAS (ORPHA:550, occasional)
- MT-ND6 (mitochondrially encoded NADH dehydrogenase 6): MELAS (ORPHA:550, occasional)
- MT-TF (mitochondrially encoded tRNA phenylalanine): MELAS (ORPHA:550, occasional)
- MT-TH (mitochondrially encoded tRNA histidine): MELAS (ORPHA:550, occasional)
- MT-TL1 (mitochondrially encoded tRNA leucine 1 (UUA/G)): MELAS (ORPHA:550, occasional)
- MT-TQ (mitochondrially encoded tRNA glutamine): MELAS (ORPHA:550, occasional)
- MT-TS1 (mitochondrially encoded tRNA serine 1 (UCN)): MELAS (ORPHA:550, occasional)
- MT-TS2 (mitochondrially encoded tRNA serine 2 (AGU/C)): MELAS (ORPHA:550, occasional)
- MT-TW (mitochondrially encoded tRNA tryptophan): MELAS (ORPHA:550, occasional)
- NF1 (neurofibromin 1): 17q11 microdeletion syndrome (ORPHA:97685, frequent)
- NF2 (NF2, moesin-ezrin-radixin like (MERLIN) tumor suppressor): Meningioma (ORPHA:2495, occasional)
- NODAL (nodal growth differentiation factor): Semilobar holoprosencephaly (ORPHA:220386, frequent); Midline interhemispheric variant of holoprosencephaly (ORPHA:93926, frequent); Lobar holoprosencephaly (ORPHA:93924, frequent); 1 more
- PDGFB (platelet derived growth factor subunit B): Meningioma (ORPHA:2495, occasional)
- PIK3CA (phosphatidylinositol-4,5-bisphosphate 3-kinase catalytic subunit alpha): Meningioma (ORPHA:2495, occasional)
- PLCH1 (phospholipase C eta 1): Alobar holoprosencephaly (ORPHA:93925, frequent)
- PNP (purine nucleoside phosphorylase): Purine nucleoside phosphorylase deficiency (ORPHA:760, occasional)
- PTCH1 (patched 1): Semilobar holoprosencephaly (ORPHA:220386, frequent); Midline interhemispheric variant of holoprosencephaly (ORPHA:93926, frequent); Lobar holoprosencephaly (ORPHA:93924, frequent); 1 more
- SHH (sonic hedgehog signaling molecule): Semilobar holoprosencephaly (ORPHA:220386, frequent); Midline interhemispheric variant of holoprosencephaly (ORPHA:93926, frequent); Lobar holoprosencephaly (ORPHA:93924, frequent); 1 more
- SIX3 (SIX homeobox 3): Semilobar holoprosencephaly (ORPHA:220386, frequent); Midline interhemispheric variant of holoprosencephaly (ORPHA:93926, frequent); Lobar holoprosencephaly (ORPHA:93924, frequent); 1 more
- SMARCB1 (SWI/SNF related BAF chromatin remodeling complex subunit B1): Meningioma (ORPHA:2495, occasional)
- SMARCE1 (SWI/SNF related BAF chromatin remodeling complex subunit E1): Meningioma (ORPHA:2495, occasional)
- SMC1A (structural maintenance of chromosomes 1A): Semilobar holoprosencephaly (ORPHA:220386, frequent)
- SMO (smoothened, frizzled class receptor): Meningioma (ORPHA:2495, occasional)
- STAG2 (STAG2 cohesin complex component): Semilobar holoprosencephaly (ORPHA:220386, frequent); Alobar holoprosencephaly (ORPHA:93925, frequent)
- STIL (STIL centriolar assembly protein): Semilobar holoprosencephaly (ORPHA:220386, frequent); Midline interhemispheric variant of holoprosencephaly (ORPHA:93926, frequent); Lobar holoprosencephaly (ORPHA:93924, frequent); 1 more
- SUFU (SUFU negative regulator of hedgehog signaling): Meningioma (ORPHA:2495, occasional)
- TERT (telomerase reverse transcriptase): Meningioma (ORPHA:2495, occasional)
- TGIF1 (TGFB induced factor homeobox 1): Semilobar holoprosencephaly (ORPHA:220386, frequent); Midline interhemispheric variant of holoprosencephaly (ORPHA:93926, frequent); Lobar holoprosencephaly (ORPHA:93924, frequent); 1 more
- TRAF7 (TNF receptor associated factor 7): Meningioma (ORPHA:2495, occasional)
- ZIC2 (Zic family zinc finger 2): Semilobar holoprosencephaly (ORPHA:220386, frequent); Midline interhemispheric variant of holoprosencephaly (ORPHA:93926, frequent); Lobar holoprosencephaly (ORPHA:93924, frequent); 1 more

Phenotype: Abnormal central motor function
An anomaly of the control or production of movement in the central nervous system.
Identifier: HP:0011442
Synonyms: Abnormality of central motor function
Parent terms: is a Abnormal nervous system physiology
Child terms with annotated genes: Torticollis (96); Abnormality of extrapyramidal motor function (338); Apraxia (233); Upper motor neuron dysfunction (1295); Cataplexy (12); Paralysis (159); Involuntary movements (1146); Abnormality of coordination (1221); Abnormality of central motor conduction (3); Cerebral palsy (194); Involuntary vocalization (53)
